# Increased Blood Urea Nitrogen Level MP:0005565

Organism: Mus musculus
Source: Enrichr library MGI Mammalian Phenotype Level 4 2024
Set type: genes associated with a phenotype
Resource: http://www.informatics.jax.org/

Genes (259):
Abcc5 Acbd5 Ace Acox3 Adcy6 Adipor1 Agtr1a Angptl1 Ank1 Hap1 App Aprt Aqp11 Aqp2 Aqp3 Ar Arhgdia Arid5b Arl8b Asah1 Atf2 Atp5mg Atp5mk Atp6v0a4 Atp8a1
Baz2a Bbs4 Bcl2 Bcl2l11 Bcr Bdkrb2 Bhlhe40 Bicc1 Bicral Bmal1 C1galt1 C1ql3 Camk1d Camkmt Cav1 Cblif Cbx6 Ccdc92 Ccr1 Cd1d1 Cd2ap Cdkn2aip Cfh Cgnl1 Chchd10
Chd7 Cimip2b Clcnka Cldn11 Cldn2 Cldn7 Col4a1 Col4a3 Col4a4 Col4a5 Cripto Crybg1 Cth Cttnbp2nl Cul9 Cybb Cyp17a1 Cyp19a1 Cys1 Daam1 Dcaf8 Diaph1 Dlg5 Dlgap4 Dnah5
Dnase1l2 Dop1b Dscc1 Duoxa2 Dusp1 Edn2 Egfr Elmod1 Eya1 Fam72a Fan1 Fas Fbln7 Fbxw8 Fgf20 Fgf23 Ficd Galnt11 Gcgr Gcnt2 Gimap6 Glis2 Gm2a Gmppa Gnao1
Gne Gpr176 Gria1 Hadha Hddc2 Hgsnat Hmox1 Hnrnpd Hspa4l Htr3a Htr4 Id2 Ift80 Invs Itch Kcne1 Kcnq3 Kctd1 Kctd15 Kiss1r Krt32 Lama5 Lat Lep Lepr
Lin7c Lmod3 Lonrf2 Lrba Lsm8 Ltbp1 Lyn Lypd3 Lypd6b Macrod2 Magi2 Gckr Mapkbp1 Mmut Mocos Myl12a Myo7a Nanos2 Ncald Ndrg4 Nek1 Neu2 Nexmif Nos3 Nphp3
Nphs2 Nrxn2 Nt5dc2 Pck1 Pdcd6ip Pde7b Pdzd8 Phb1 Pik3c2a Pilra Pkd2l2 Pkig Pak1 Pmm2 Pou3f3 Ppia Ppp2r5c Ppp3ca Ppt2 Pkd1 Pkd2 Prkra Ptgis Ptgs2 Pthlh
Pttg1ip Pwwp3a Pycr2 Rabgap1 REN Retreg3 Rhou Rnf187 Rrm2b Rubcn Samd3 Scarb2 Scarf1 Sclt1 Scube3 Sdc4 Sec24a Serpine1 Sgpl1 Spp1 Sgsh Sinhcaf Slc12a1 Slc14a1 Slc16a4
Slc25a4 Slc26a3 Slc38a3 Slc3a1 Slc47a1 Slc4a1 Slc6a6 Slc7a2 Slco2b1 Sms Snx3 Sod2 Xdh Sptb Sptssb Sqstm1 Stk39 Stx11 Stx6 SULT1C3 Syt17 Syt4 Tars3 Tbl1xr1 Tedc1
Tfap2b Thra Timm8a1 Tiparp Tmem218 Tmem86a Tmprss15 Tnfaip1 Tns2 Trabd2b Trip13 Trp73 Tspoap1 Tulp3 Txnip Uchl1 Umod Uox Upk2 Upk3a Usp1 Vegfa Vsig4 Wdr81 Wiz
Wnt11 Wwox Wwtr1 Xylt2 Zbtb20 Zdhhc13 ZNF234 ZNF644 Zscan10
